Organism: Homo sapiens
Source: Enrichr library HMDB Metabolites
Set type: enzymes and proteins linked to a metabolite
Resource: http://www.hmdb.ca/downloads

Genes (38):
- AADAT (aminoadipate aminotransferase)
- AASS (aminoadipate-semialdehyde synthase)
- ABAT (4-aminobutyrate aminotransferase)
- ADHFE1 (alcohol dehydrogenase iron containing 1)
- AGXT2 (alanine--glyoxylate aminotransferase 2)
- ASPH (aspartate beta-hydroxylase)
- BBOX1 (gamma-butyrobetaine hydroxylase 1)
- BCAT1 (branched chain amino acid transaminase 1)
- BCAT2 (branched chain amino acid transaminase 2)
- DLD (dihydrolipoamide dehydrogenase)
- GLUD1 (glutamate dehydrogenase 1)
- GLUD2 (glutamate dehydrogenase 2)
- GOT1 (glutamic-oxaloacetic transaminase 1)
- GOT2 (glutamic-oxaloacetic transaminase 2)
- GPT (glutamic--pyruvic transaminase)
- GPT2 (glutamic--pyruvic transaminase 2)
- HIF1AN (hypoxia inducible factor 1 subunit alpha inhibitor)
- IDH1 (isocitrate dehydrogenase (NADP(+)) 1)
- IDH2 (isocitrate dehydrogenase (NADP(+)) 2)
- IDH3A (isocitrate dehydrogenase (NAD(+)) 3 catalytic subunit alpha)
- IDH3B (isocitrate dehydrogenase (NAD(+)) 3 non-catalytic subunit beta)
- IDH3G (isocitrate dehydrogenase (NAD(+)) 3 non-catalytic subunit gamma)
- L2HGDH (L-2-hydroxyglutarate dehydrogenase)
- OAT (ornithine aminotransferase)
- OGDH (oxoglutarate dehydrogenase)
- OGDHL (oxoglutarate dehydrogenase L)
- P4HA1 (prolyl 4-hydroxylase subunit alpha 1)
- P4HA2 (prolyl 4-hydroxylase subunit alpha 2)
- P4HA3 (prolyl 4-hydroxylase subunit alpha 3)
- PHGDH (phosphoglycerate dehydrogenase)
- PHYH (phytanoyl-CoA 2-hydroxylase)
- PLOD1 (procollagen-lysine,2-oxoglutarate 5-dioxygenase 1)
- PLOD2 (procollagen-lysine,2-oxoglutarate 5-dioxygenase 2)
- PLOD3 (procollagen-lysine,2-oxoglutarate 5-dioxygenase 3)
- PSAT1 (phosphoserine aminotransferase 1)
- SLC25A11 (solute carrier family 25 member 11)
- TAT (tyrosine aminotransferase)
- TMLHE (trimethyllysine hydroxylase, epsilon)

Gene list: Oxoglutaric acid (HMDB00208)
